viability: increased (cisplatin)
Saccharomyces cerevisiae S288C, Saccharomyces Genome Database phenotype annotations

Parent terms: is a viability: increased

Genes whose perturbation gives this phenotype (1):
- POR2 (putative porin POR2): null, classical genetics, clonogenic survival, the ratio of the number of CFUs after CDDP treatment in null cells vs parental  PMID:22918244
